Organism: Homo sapiens
Source: Gene Ontology annotations
Aspect: biological process
Evidence codes: IBA biological aspect of ancestor; IDA direct assay; IEA electronic annotation; IMP mutant phenotype

Genes annotated directly (2):
- BAG5 (BAG cochaperone 5): involved in, IMP PMID:15603737; IBA; IEA
- SNCAIP (synuclein alpha interacting protein): involved in, IDA PMID:15603737

Further genes annotated to more specific terms (20):
APOE CLU DNAJA4 DNAJB1 DNAJB2 DNAJB3P DNAJB6 DNAJB8 DYRK1A HSPA1A HSPA1B HSPA2 IFNB1 MARK2 MIR219A1 PPP2CB PSMC5 PSMC6 SACS SORL1

GO term: regulation of inclusion body assembly
Any process that modulates the rate, frequency, or extent of inclusion body assembly. Inclusion body assembly is the aggregation, arrangement and bonding together of a set of components to form an inclusion body.
Identifier: GO:0090083
Parent terms: is a regulation of cellular component biogenesis; is a regulation of cellular component organization
Regulates: regulates inclusion body assembly
Child terms with annotated genes: negative regulation of inclusion body assembly (13); positive regulation of inclusion body assembly (4); regulation of Lewy body formation (1); regulation of neurofibrillary tangle assembly (7)
